# cardiac muscle cell development

Organism: Mus musculus
Source: miEAA, miRPathDB GO Biological process mature

microRNAs (2):
mmu-miR-142a-5p, mmu-miR-186-5p
